CHEMBL1224483
Homo sapiens, DSigDB

Evidence: PubChem bioassay activity

Targets (12):
- ABCC1 (ATP binding cassette subfamily C member 1 (ABCC1 blood group))
- ATAD5 (ATPase family AAA domain containing 5): Potency 10.3225 uM
- DRD1 (dopamine receptor D1)
- GFER (growth factor, augmenter of liver regeneration)
- GLP1R (glucagon like peptide 1 receptor): Potency 7.0795 uM
- GNA15 (G protein subunit alpha 15)
- IL1B (interleukin 1 beta)
- MRGPRX1 (MAS related GPR family member X1)
- PLA2G3 (phospholipase A2 group III)
- PPP1CA (protein phosphatase 1 catalytic subunit alpha)
- TAAR1 (trace amine associated receptor 1)
- TDP1 (tyrosyl-DNA phosphodiesterase 1): Potency 18.3564 uM; Potency 23.1093 uM
